GO term: positive regulation of peroxisome proliferator activated receptor signaling pathway
Species: Bos taurus
Database: Gene Ontology annotations
Description: Any process that activates or increases the frequency, rate or extent of the peroxisome proliferator activated receptor signaling pathway.
Identifier: GO:0035360
Synonyms: positive regulation of peroxisome proliferator activated receptor signalling pathway; positive regulation of peroxisome proliferator-activated receptor signaling pathway; positive regulation of PPAR signaling pathway
Parent terms: is a regulation of peroxisome proliferator activated receptor signaling pathway; is a positive regulation of intracellular signal transduction
Regulates: positively regulates peroxisome proliferator activated receptor signaling pathway
Aspect: biological process
Evidence codes: IEA electronic annotation; ISS sequence or structural similarity

Genes annotated directly (2):
- CITED2 (Cbp/p300 interacting transactivator with Glu/Asp rich carboxy-terminal domain 2): involved in, ISS; IEA
- PTGIS (prostaglandin I2 synthase): involved in, ISS

Genes annotated directly: involved in, IEA (4):
- ALOX15B (arachidonate 15-lipoxygenase type B)
- FABP5 (fatty acid binding protein 5)
- GPS2 (G protein pathway suppressor 2)
- ASXL2 (ASXL transcriptional regulator 2)
